CDH26 (Homo sapiens): relations recorded in curated interaction databases

CDH26 interacts with HNRNPL (BioGRID) [PMID 28611215]; MNAT1 (BioGRID) [PMID 33961781]; PRKN (BioGRID) [PMID 35509820].